Organism: Homo sapiens
Source: Enrichr library Rummagene kinases
Set type: gene sets mined from supplementary tables of open-access papers
Resource: https://rummagene.com/

Genes (276):
RBMX, DSP, SFPQ, NPM1, SMARCC2, MAP2, RPL26, TUBB, MIA3, DDX1, NEFL, KRT6B, SPTAN1, SYNCRIP, KIF2A, RPL7, RPS26P11, ATP5PO, PRKRA, RPL32, TRIM3, GSN, RPL27, EIF3M, GAPDH,
AP2A2, EDIL3, EIF4G1, RTRAF, CRMP1, HSPA5, MAP4, RPL29, AP2M1, NONO, PHB1, CAMK2D, NES, DNAH3, HSPA1B, KRT1, RPS23, H1-0, NUP214, RPL12, TAF15, RPL23A, HSP90AB1, MAP1LC3B2, SRSF3,
RPL22, RPS3, NME1, HNRNPCL1, RACK1, EIF2S1, RPL17, RPLP1, UBA52, HNRNPD, SARM1, BCL11B, RPL18, CMAS, ATP5F1C, LSM14A, RPL11, HACD3, SPTBN1, CCDC88A, EIF2S2, HNRNPA2B1, TUBA1A, MAP1B, CLIP1,
RPL6, SLC25A3, EML4, WDR47, CKAP4, VGF, MAP1LC3B, TUBB2B, HSP90AB3P, PRRC2A, HNRNPA3, DHX9, ELAVL2, RPS17, RPL8, PABPC3, IGF2BP3, IGF2BP1, H1-4, RPL19, DDX3X, RPL24, RPS2, COPA, PRDX2,
PRPH, AARSD1, PPIA, PTGES3L-AARSD1, RPS26, DPYSL2, ALYREF, SRGAP1, DIP2B, SMARCA4, EIF3L, PPP1R3F, HUWE1, SF3B1, FARP1, RPS20, MAPT, YWHAG, SLC25A13, RPS9, RPL28, RBM10, GSTP1, ENAH, ANAPC7,
MYO5A, MAP1LC3A, RPLP0P6, H2BC13, RTCB, YBX1, FARSA, DDX17, PHB2, G3BP2, RPL3, CEP170, DCX, LARP1, RPS16, DHX15, EIF3I, DOCK3, ANK2, SERBP1, RPL14, FXR2, RPS11, CTNNB1, KRT9,
RPSA, RPL13, FABP5P3, RPS15A, PML, RPL4, FXR1, DDX6, TUBB3, CAMSAP1, MAP1A, EIF3G, DPYSL5, KIDINS220, RPS18, DCAF7, RPL27A, CYFIP2, DBN1, RPS7, HP1BP3, HNRNPK, KRT6A, ACTB, AP2B1,
DPYSL3, DYRK1A, CAT, ILF2, GNB4, RPL9, RPL26L1, PABPC4, ACP1, NOP58, RPL7A, IGF2BP2, LRRC59, INA, RPL10A, HNRNPCL2, H2AC7, DDX5, RPLP0, YWHAQ, KRT6C, PARP1, HNRNPH1, YWHAZ, VIM,
HNRNPM, CDH2, CNTN1, RPS6, ATAD3C, ERH, ANXA2, ILF3, RPL21, HNRNPUL1, MATR3, JUP, TRIM21, LACTB, SUGP2, XRCC6, RPS19, ERC1, ACTA1, RPS13, ANXA2P2, RPL15, FBXL15, H1-5, FABP5,
MTCL3, SRCIN1, DPYSL4, ATAD3A, GAP43, CAPRIN1, HNRNPA0, RPS8, HNRNPC, HNRNPL, RPS3A, ATP5F1A, ATAD3B, HSPA8, RPL31, RPL5, DCLK1, PABPC1, RPL35A, RPSA2, DOCK7, HNRNPA1L3, NUCLEOLIN, RPL18A, RPS4X,
SRP14, MYH10, DYNC1H1, HNRNPU, NEFM, AP2A1, SSBP1, CIRBP, RPLP2, EWSR1, HSPA9, AGL, EPB41L3, PPP1CB, RPL34, RPS14, HNRNPA1, HNRNPCL4, HNRNPA1L2, RPL13A, MGST3, CALM3, AP2S1, CCAR2, ISLR2,
ELAVL4

Set: PMC10025425-mmc3.xlsx-DYRK1A CNCR2-gene DYRK1A
Study: PMC10025425
